# pseudoxanthoma

Organism: Homo sapiens
Source: Harmonizome dataset GeneRIF Biological Term Annotations
Set type: biological term
Association: gene-biological term associations from literature-supported statements describing functions of genes
Measurement: association by literature curation

Genes (16):
- ABCC1 (ATP binding cassette subfamily C member 1 (ABCC1 blood group))
- ABCC6 (ATP binding cassette subfamily C member 6)
- ALPL (alkaline phosphatase, biomineralization associated)
- CFH (complement factor H)
- ENPP1 (ectonucleotide pyrophosphatase/phosphodiesterase 1)
- GGCX (gamma-glutamyl carboxylase)
- ICAM1 (intercellular adhesion molecule 1)
- MGP (matrix Gla protein)
- MMP2 (matrix metallopeptidase 2)
- MMP9 (matrix metallopeptidase 9)
- MYH11 (myosin heavy chain 11)
- SELE (selectin E)
- SELL (selectin L)
- SELP (selectin P)
- VEGFA (vascular endothelial growth factor A)
- XYLT1 (xylosyltransferase 1)
